negative regulation of protein ubiquitination
Arabidopsis thaliana, Gene Ontology annotations

Any process that stops, prevents, or reduces the frequency, rate or extent of the addition of ubiquitin groups to a protein.

Identifier: GO:0031397
Synonyms: down regulation of protein ubiquitination; down-regulation of protein ubiquitination; downregulation of protein ubiquitination
Parent terms: is a regulation of protein ubiquitination; is a negative regulation of protein modification by small protein conjugation or removal
Regulates: negatively regulates protein ubiquitination
Child terms with annotated genes: negative regulation of ubiquitin-protein transferase activity (2)
Aspect: biological process
Evidence codes: IDA direct assay

Genes annotated directly (1):
- AT1G02330 (integrator complex subunit-like protein): acts upstream of or within, IDA PMID:26714275

Further genes annotated to more specific terms (2):
UVI4, UVI4-LIKE
